NCI-H1395
Homo sapiens, Harmonizome dataset Klijn et al., Nat. Biotechnol., 2015 Cell Line Gene Mutation Profiles

Set type: cell line
Association: gene-cell line associations by mutation of gene in cell line
Measurement: single nucleotide polymorphism by microarray

Genes (79):
CDAN1, KLF5, EXPH5, CCZ1B, PPIP5K2, NBAS, MYCBP2, ASCC3, PROM1, PLK2, ODF2, ATM, STBD1, CAPN15, FZR1, QTMAN, GANC, ZNF717, DOT1L, STEAP1, RAD54B, FAM193A, HMGN5, MCTP2, TNRC6B,
NHLRC2, NFKBIL1, IGHMBP2, ERRFI1, CLCNKB, PDIA3, NLRP1, FANCG, FHIP2B, BIRC6, PROS1, PDE3A, CPEB3, BRAP, FBXL15, NEK4, FGB, SHOC2, GNB5, TRIM27, NECTIN3, DDX23, FOXQ1, HELZ2, GALNT14,
MUC5B, MAPT, DIRAS1, MYO19, HTR1D, FNIP2, SGIP1, DHX30, PPARGC1A, CCNF, PAPOLA, CARHSP1, ABCB7, BRAF, HTT, CDCA7, CBR4, TTC13, SLC37A1, PRKCH, SLC4A7, EP400, FAM174B, ACP6, FAM24B,
DIDO1, NKD2, TEX2, IMPDH2
